Organism: Danio rerio
Source: Alliance of Genome Resources curated wild-type expression
Aspect: zebrafish anatomy

Genes expressed here (1):
- lypc (ly6 domain containing, pigment cell): (Larval:Protruding-mouth, RNA in situ) PMID:26278158; (Larval:Day 4, RNA in situ) PMID:26278158

Structure: ventral larval melanophore stripe
A larval melanophore stripe that forms a band, of pigmentation extending from the bases of the eyes on each side of the midline to the top of the tail, that underlies the myotomes bilaterally, still is dorsal to the yolk.
Identifier: ZFA:0005222
Parent terms: is a larval melanophore stripe
